# photoperiod response variant

Organism: Drosophila melanogaster
Source: FlyBase phenotype annotations (phenotypic class, or the anatomical structure affected)
Aspect: phenotypic class

Phenotype that is any abnormality in entrainment of circadian clock by photoperiod (GO:0043153), which is defined as: 'The synchronization of a circadian rhythm to photoperiod, the intermittent cycle of light (day) and dark (night).'

Genes whose perturbation gives this phenotype (9):
- cry (cryptochrome): cry<b> PMID:16361445; cry<b> PMID:14960620; cry<b> PMID:19398933; 1 more
- eya (eyes absent): eya<1> PMID:17307880
- gl (glass): gl<60j> (adult stage) PMID:28489826
- jet (jetlag): jet<r> PMID:16794082; jet<c> PMID:16794082
- Pdf (Pigment-dispersing factor): Pdf<01> PMID:14960620
- per (period): per<01> PMID:16361445
- Plc21C (Phospholipase C at 21C): Plc21C<JF01211> (adult stage) PMID:28489826; Plc21C<JF01210> (adult stage) PMID:28489826
- Rh7 (Rhodopsin 7): Rh7<1> (adult stage) PMID:28489826
- tim (timeless): tim<01> PMID:17600215; tim<01> PMID:16361445

Identifier: FBcv:0000422
Parent terms: is a abnormal behavior
